Set: death-inducing signaling complex
Species: Homo sapiens
Database: Harmonizome dataset GO Cellular Component Annotations 2025
Description: A protein complex formed by the association of signaling proteins with a death receptor upon ligand binding. The complex includes procaspases and death domain-containing proteins in addition to the ligand-bound receptor, and may control the activation of caspases 8 and 10. (Gene Ontology, GO_0031264)
Link: http://amigo.geneontology.org/amigo/term/GO:0031264
Set type: cellular component
Association: gene-cellular component associations from curated gene annotations
Measurement: association by literature curation

Genes (9):
CASP10 CASP3 CASP8 CFLAR FADD FAF1 FASN RIPK1 TRADD
